Phenotype: Limited ankle dorsiflexion
Species: Homo sapiens
Database: Human Phenotype Ontology gene annotations
Description: Reduced ability to move the foot up toward the shin.
Identifier: HP:0033526
Synonyms: Heel cord tightness; Tight heel cord
Parent terms: is a Limitation of movement at ankles

Genes with this phenotype in their diseases (2):
- GYS1 (glycogen synthase 1): glycogen storage disease due to muscle and heart glycogen synthase deficiency (OMIM:611556, 1/1)
- SCO2 (synthesis of cytochrome C oxidase 2): cardioencephalomyopathy, fatal infantile, due to cytochrome c oxidase deficiency 1 (OMIM:604377, 1/1)
